# autosomal recessive limb-girdle muscular dystrophy type 2N

Organism: Xenopus laevis
Source: Alliance of Genome Resources disease annotations
Evidence codes: IEA electronic annotation

An autosomal recessive limb-girdle muscular dystrophy that has material basis in homozygous or compound heterozygous mutation in the POMT2 gene on chromosome 14q24.3.

Associated genes (1):
- pomt2.L (protein-O-mannosyltransferase 2 L homeolog): implicated via orthology, IEA based on POMT2 (Hsa)

Identifier: DOID:0110298
Synonyms: LGMD2N; LGMDR14; limb-girdle muscular dystrophy, autosomal recessive 14; limb-girdle muscular dystrophy-dystroglycanopathy, POMT2-related; limb-girdle muscular dystrophy-dystroglycanopathy, type C2; limb-girdle muscular dystrophy, type 2N
Parent terms: is a autosomal recessive limb-girdle muscular dystrophy
